microRNA set: GO0014034 neural crest cell fate commitment
Species: Mus musculus
Database: miEAA, miRWalk GO mature

microRNAs (3):
mmu-miR-9-5p, mmu-miR-7b-5p, mmu-miR-181a-5p
